Organism: Rattus norvegicus
Source: miEAA, miRWalk GO mature

microRNAs (1):
rno-miR-21-5p

microRNA set: GO0032434 regulation of proteasomal ubiquitin dependent protein catabolic process
